# epidermal cell fate specification

Organism: Danio rerio
Source: ZFIN single-gene phenotypes, by affected structure or process
Aspect: biological process

The process in which a cell becomes capable of differentiating autonomously into an epidermal cell in an environment that is neutral with respect to the developmental pathway; upon specification, the cell fate can be reversed.

Genes whose perturbation gives this phenotype (4):
- foxi3a (forkhead box I3a): (disrupted) AB + MO4-foxi3a ZDB-PUB-070330-32; (disrupted) AB + MO3-foxi3a ZDB-PUB-070330-32
- bmp7a (bone morphogenetic protein 7a): (disrupted) AB + MO2-bmp7a ZDB-PUB-070330-32
- foxi3b (forkhead box I3b): (disrupted) AB + MO1-foxi3b ZDB-PUB-070330-32; (disrupted) AB + MO2-foxi3b ZDB-PUB-070330-32
- mib1 (MIB E3 ubiquitin protein ligase 1): (disrupted) mib1<ta52b/ta52b> ZDB-PUB-070330-32

Identifier: GO:0009957
Parent terms: is a cell fate specification; part of epidermal cell differentiation
